microRNA set: positive regulation of myoblast differentiation (GO:0045663)
Species: Homo sapiens
Database: miEAA, GO Annotations indirect mature

microRNAs (837):
hsa-let-7a-2-3p, hsa-let-7a-3p, hsa-let-7a-5p, hsa-let-7b-3p, hsa-let-7b-5p, hsa-let-7c-5p, hsa-let-7e-5p, hsa-let-7f-1-3p, hsa-let-7f-2-3p, hsa-let-7f-5p, hsa-let-7g-3p, hsa-let-7i-3p, hsa-miR-1-3p, hsa-miR-100-5p, hsa-miR-101-3p, hsa-miR-103a-3p, hsa-miR-106a-5p, hsa-miR-106b-3p, hsa-miR-106b-5p, hsa-miR-107, hsa-miR-10b-5p, hsa-miR-1180-5p, hsa-miR-1182, hsa-miR-1183, hsa-miR-1184,
hsa-miR-1185-1-3p, hsa-miR-1185-2-3p, hsa-miR-1193, hsa-miR-1200, hsa-miR-1205, hsa-miR-1207-3p, hsa-miR-1208, hsa-miR-1224-3p, hsa-miR-1226-3p, hsa-miR-1227-3p, hsa-miR-1229-3p, hsa-miR-122b-3p, hsa-miR-1234-3p, hsa-miR-1238-3p, hsa-miR-124-3p, hsa-miR-1245b-5p, hsa-miR-1250-3p, hsa-miR-1251-5p, hsa-miR-1252-5p, hsa-miR-1253, hsa-miR-1256, hsa-miR-1257, hsa-miR-125a-3p, hsa-miR-125a-5p, hsa-miR-125b-5p,
hsa-miR-126-5p, hsa-miR-1260a, hsa-miR-1260b, hsa-miR-1264, hsa-miR-1266-5p, hsa-miR-1267, hsa-miR-127-5p, hsa-miR-1275, hsa-miR-1279, hsa-miR-128-3p, hsa-miR-1284, hsa-miR-1285-3p, hsa-miR-1287-3p, hsa-miR-129-1-3p, hsa-miR-129-2-3p, hsa-miR-129-5p, hsa-miR-1292-5p, hsa-miR-1294, hsa-miR-1295a, hsa-miR-1295b-3p, hsa-miR-1295b-5p, hsa-miR-1296-5p, hsa-miR-1297, hsa-miR-1301-3p, hsa-miR-1303,
hsa-miR-1305, hsa-miR-1306-5p, hsa-miR-1307-3p, hsa-miR-130a-3p, hsa-miR-130b-3p, hsa-miR-132-3p, hsa-miR-133a-3p, hsa-miR-135b-3p, hsa-miR-135b-5p, hsa-miR-138-2-3p, hsa-miR-138-5p, hsa-miR-139-3p, hsa-miR-139-5p, hsa-miR-140-5p, hsa-miR-141-3p, hsa-miR-143-3p, hsa-miR-144-3p, hsa-miR-145-5p, hsa-miR-1468-3p, hsa-miR-1470, hsa-miR-147a, hsa-miR-148a-5p, hsa-miR-148b-3p, hsa-miR-148b-5p, hsa-miR-149-5p,
hsa-miR-150-5p, hsa-miR-151a-5p, hsa-miR-151b, hsa-miR-153-3p, hsa-miR-153-5p, hsa-miR-155-5p, hsa-miR-15b-5p, hsa-miR-16-1-3p, hsa-miR-16-5p, hsa-miR-17-3p, hsa-miR-17-5p, hsa-miR-181a-2-3p, hsa-miR-181a-5p, hsa-miR-181b-5p, hsa-miR-181c-5p, hsa-miR-181d-5p, hsa-miR-182-5p, hsa-miR-1827, hsa-miR-183-3p, hsa-miR-184, hsa-miR-185-3p, hsa-miR-185-5p, hsa-miR-186-3p, hsa-miR-186-5p, hsa-miR-188-3p,
hsa-miR-18a-3p, hsa-miR-18a-5p, hsa-miR-18b-3p, hsa-miR-1909-5p, hsa-miR-191-3p, hsa-miR-191-5p, hsa-miR-1910-3p, hsa-miR-1912-3p, hsa-miR-192-3p, hsa-miR-192-5p, hsa-miR-193b-3p, hsa-miR-194-5p, hsa-miR-196a-3p, hsa-miR-196a-5p, hsa-miR-1976, hsa-miR-199a-3p, hsa-miR-199a-5p, hsa-miR-19a-3p, hsa-miR-19a-5p, hsa-miR-19b-1-5p, hsa-miR-19b-2-5p, hsa-miR-19b-3p, hsa-miR-200a-3p, hsa-miR-200c-3p, hsa-miR-203a-3p,
hsa-miR-203a-5p, hsa-miR-204-5p, hsa-miR-205-5p, hsa-miR-2054, hsa-miR-206, hsa-miR-208a-5p, hsa-miR-208b-5p, hsa-miR-20a-5p, hsa-miR-20b-5p, hsa-miR-21-3p, hsa-miR-21-5p, hsa-miR-210-3p, hsa-miR-211-5p, hsa-miR-2117, hsa-miR-212-3p, hsa-miR-214-3p, hsa-miR-214-5p, hsa-miR-215-3p, hsa-miR-215-5p, hsa-miR-216a-3p, hsa-miR-216a-5p, hsa-miR-217-5p, hsa-miR-218-5p, hsa-miR-219a-2-3p, hsa-miR-219b-3p,
hsa-miR-22-3p, hsa-miR-221-3p, hsa-miR-222-3p, hsa-miR-222-5p, hsa-miR-223-3p, hsa-miR-223-5p, hsa-miR-224-5p, hsa-miR-2276-5p, hsa-miR-2392, hsa-miR-23a-3p, hsa-miR-23b-3p, hsa-miR-24-1-5p, hsa-miR-24-3p, hsa-miR-2467-3p, hsa-miR-2467-5p, hsa-miR-25-3p, hsa-miR-2681-5p, hsa-miR-2682-3p, hsa-miR-26a-5p, hsa-miR-26b-5p, hsa-miR-27a-3p, hsa-miR-27b-3p, hsa-miR-28-5p, hsa-miR-296-3p, hsa-miR-297,
hsa-miR-298, hsa-miR-299-5p, hsa-miR-29a-5p, hsa-miR-29b-3p, hsa-miR-300, hsa-miR-301a-3p, hsa-miR-301a-5p, hsa-miR-301b-3p, hsa-miR-302a-3p, hsa-miR-302b-3p, hsa-miR-302c-3p, hsa-miR-302c-5p, hsa-miR-302d-3p, hsa-miR-302e, hsa-miR-3064-3p, hsa-miR-3065-5p, hsa-miR-30a-5p, hsa-miR-30b-5p, hsa-miR-30c-5p, hsa-miR-30d-5p, hsa-miR-30e-5p, hsa-miR-31-5p, hsa-miR-3127-3p, hsa-miR-3129-3p, hsa-miR-3130-3p,
hsa-miR-3134, hsa-miR-3137, hsa-miR-3138, hsa-miR-3139, hsa-miR-3140-3p, hsa-miR-3140-5p, hsa-miR-3142, hsa-miR-3143, hsa-miR-3149, hsa-miR-3150b-3p, hsa-miR-3152-5p, hsa-miR-3156-3p, hsa-miR-3157-3p, hsa-miR-3158-5p, hsa-miR-3160-3p, hsa-miR-3161, hsa-miR-3163, hsa-miR-3164, hsa-miR-3168, hsa-miR-3173-3p, hsa-miR-3175, hsa-miR-3176, hsa-miR-3177-5p, hsa-miR-3179, hsa-miR-3180-5p,
hsa-miR-3182, hsa-miR-3183, hsa-miR-3185, hsa-miR-3187-3p, hsa-miR-3187-5p, hsa-miR-3188, hsa-miR-3190-3p, hsa-miR-3194-5p, hsa-miR-3196, hsa-miR-32-5p, hsa-miR-3202, hsa-miR-320a-3p, hsa-miR-320c, hsa-miR-324-3p, hsa-miR-324-5p, hsa-miR-326, hsa-miR-328-3p, hsa-miR-329-3p, hsa-miR-329-5p, hsa-miR-330-3p, hsa-miR-331-3p, hsa-miR-335-3p, hsa-miR-335-5p, hsa-miR-338-3p, hsa-miR-339-3p,
hsa-miR-33a-5p, hsa-miR-33b-5p, hsa-miR-340-5p, hsa-miR-342-5p, hsa-miR-34a-5p, hsa-miR-34b-3p, hsa-miR-3529-3p, hsa-miR-3606-3p, hsa-miR-3611, hsa-miR-3612, hsa-miR-3613-3p, hsa-miR-3613-5p, hsa-miR-3615, hsa-miR-3616-5p, hsa-miR-3618, hsa-miR-362-3p, hsa-miR-3622b-5p, hsa-miR-363-3p, hsa-miR-3658, hsa-miR-3662, hsa-miR-3664-3p, hsa-miR-3666, hsa-miR-367-3p, hsa-miR-367-5p, hsa-miR-3670,
hsa-miR-3672, hsa-miR-3678-3p, hsa-miR-3680-3p, hsa-miR-3681-3p, hsa-miR-3686, hsa-miR-3688-5p, hsa-miR-3689d, hsa-miR-369-3p, hsa-miR-3692-5p, hsa-miR-371a-5p, hsa-miR-371b-3p, hsa-miR-371b-5p, hsa-miR-372-3p, hsa-miR-372-5p, hsa-miR-373-3p, hsa-miR-373-5p, hsa-miR-374a-5p, hsa-miR-375-3p, hsa-miR-376a-2-5p, hsa-miR-376a-5p, hsa-miR-377-3p, hsa-miR-378a-3p, hsa-miR-378a-5p, hsa-miR-378g, hsa-miR-381-3p,
hsa-miR-382-3p, hsa-miR-3910, hsa-miR-3911, hsa-miR-3912-3p, hsa-miR-3919, hsa-miR-3920, hsa-miR-3928-5p, hsa-miR-3934-5p, hsa-miR-3938, hsa-miR-3973, hsa-miR-3975, hsa-miR-409-3p, hsa-miR-412-3p, hsa-miR-423-3p, hsa-miR-423-5p, hsa-miR-424-3p, hsa-miR-425-5p, hsa-miR-4251, hsa-miR-4252, hsa-miR-4255, hsa-miR-4260, hsa-miR-4271, hsa-miR-4273, hsa-miR-4276, hsa-miR-4277,
hsa-miR-4278, hsa-miR-4279, hsa-miR-4282, hsa-miR-4287, hsa-miR-4289, hsa-miR-4290, hsa-miR-4294, hsa-miR-4295, hsa-miR-4301, hsa-miR-4302, hsa-miR-4303, hsa-miR-4306, hsa-miR-4307, hsa-miR-4314, hsa-miR-4315, hsa-miR-4316, hsa-miR-432-3p, hsa-miR-4324, hsa-miR-4325, hsa-miR-4327, hsa-miR-4328, hsa-miR-4329, hsa-miR-4418, hsa-miR-4423-5p, hsa-miR-4424,
hsa-miR-4428, hsa-miR-4434, hsa-miR-4435, hsa-miR-4436b-5p, hsa-miR-4437, hsa-miR-4446-3p, hsa-miR-4446-5p, hsa-miR-4452, hsa-miR-4454, hsa-miR-4464, hsa-miR-4465, hsa-miR-4467, hsa-miR-4469, hsa-miR-4470, hsa-miR-4474-3p, hsa-miR-4474-5p, hsa-miR-4475, hsa-miR-4476, hsa-miR-4477a, hsa-miR-448, hsa-miR-4482-3p, hsa-miR-4486, hsa-miR-4487, hsa-miR-4490, hsa-miR-4499,
hsa-miR-4501, hsa-miR-4502, hsa-miR-450a-2-3p, hsa-miR-450b-5p, hsa-miR-4516, hsa-miR-4518, hsa-miR-4524a-3p, hsa-miR-4524b-3p, hsa-miR-4525, hsa-miR-4528, hsa-miR-4531, hsa-miR-4533, hsa-miR-4534, hsa-miR-4535, hsa-miR-454-3p, hsa-miR-455-3p, hsa-miR-4635, hsa-miR-4642, hsa-miR-4644, hsa-miR-4649-3p, hsa-miR-4652-3p, hsa-miR-4656, hsa-miR-4659a-3p, hsa-miR-4659a-5p, hsa-miR-4659b-3p,
hsa-miR-4659b-5p, hsa-miR-4663, hsa-miR-4665-5p, hsa-miR-4666a-3p, hsa-miR-4667-3p, hsa-miR-4668-5p, hsa-miR-4671-3p, hsa-miR-4671-5p, hsa-miR-4674, hsa-miR-4680-5p, hsa-miR-4684-5p, hsa-miR-4685-3p, hsa-miR-4687-5p, hsa-miR-4688, hsa-miR-4691-5p, hsa-miR-4694-3p, hsa-miR-4695-3p, hsa-miR-4695-5p, hsa-miR-4698, hsa-miR-4699-3p, hsa-miR-4699-5p, hsa-miR-4701-5p, hsa-miR-4705, hsa-miR-4708-3p, hsa-miR-4712-3p,
hsa-miR-4715-3p, hsa-miR-4719, hsa-miR-4720-5p, hsa-miR-4722-3p, hsa-miR-4723-3p, hsa-miR-4723-5p, hsa-miR-4725-3p, hsa-miR-4727-5p, hsa-miR-4735-5p, hsa-miR-4743-3p, hsa-miR-4748, hsa-miR-4750-3p, hsa-miR-4755-5p, hsa-miR-4757-3p, hsa-miR-4761-3p, hsa-miR-4762-5p, hsa-miR-4768-3p, hsa-miR-4768-5p, hsa-miR-4769-3p, hsa-miR-4770, hsa-miR-4773, hsa-miR-4774-3p, hsa-miR-4774-5p, hsa-miR-4775, hsa-miR-4776-3p,
hsa-miR-4784, hsa-miR-4786-3p, hsa-miR-4789-5p, hsa-miR-4790-5p, hsa-miR-4793-3p, hsa-miR-4795-5p, hsa-miR-4799-3p, hsa-miR-4800-5p, hsa-miR-4802-3p, hsa-miR-4802-5p, hsa-miR-4804-5p, hsa-miR-483-5p, hsa-miR-484, hsa-miR-485-3p, hsa-miR-485-5p, hsa-miR-488-3p, hsa-miR-489-3p, hsa-miR-490-3p, hsa-miR-492, hsa-miR-493-3p, hsa-miR-493-5p, hsa-miR-498-5p, hsa-miR-499a-3p, hsa-miR-5001-3p, hsa-miR-5006-3p,
hsa-miR-500a-3p, hsa-miR-500b-3p, hsa-miR-501-3p, hsa-miR-5010-5p, hsa-miR-502-3p, hsa-miR-503-3p, hsa-miR-506-3p, hsa-miR-507, hsa-miR-5088-3p, hsa-miR-5089-5p, hsa-miR-509-3-5p, hsa-miR-509-5p, hsa-miR-510-3p, hsa-miR-511-3p, hsa-miR-513a-3p, hsa-miR-513a-5p, hsa-miR-513b-5p, hsa-miR-513c-3p, hsa-miR-516a-3p, hsa-miR-516b-3p, hsa-miR-5189-5p, hsa-miR-518a-5p, hsa-miR-5190, hsa-miR-5193, hsa-miR-5195-3p,
hsa-miR-5195-5p, hsa-miR-519a-3p, hsa-miR-519b-3p, hsa-miR-519c-3p, hsa-miR-519d-3p, hsa-miR-520a-3p, hsa-miR-520b-3p, hsa-miR-520c-3p, hsa-miR-520d-3p, hsa-miR-520e-3p, hsa-miR-520f-5p, hsa-miR-520g-3p, hsa-miR-520h, hsa-miR-524-3p, hsa-miR-525-3p, hsa-miR-526b-3p, hsa-miR-527, hsa-miR-532-3p, hsa-miR-539-3p, hsa-miR-539-5p, hsa-miR-543, hsa-miR-544a, hsa-miR-544b, hsa-miR-545-5p, hsa-miR-548a-3p,
hsa-miR-548aa, hsa-miR-548ac, hsa-miR-548ae-3p, hsa-miR-548ag, hsa-miR-548ah-3p, hsa-miR-548ai, hsa-miR-548aj-3p, hsa-miR-548aj-5p, hsa-miR-548am-3p, hsa-miR-548ap-3p, hsa-miR-548aq-3p, hsa-miR-548ar-3p, hsa-miR-548aw, hsa-miR-548az-3p, hsa-miR-548az-5p, hsa-miR-548ba, hsa-miR-548bb-3p, hsa-miR-548c-3p, hsa-miR-548d-3p, hsa-miR-548e-3p, hsa-miR-548e-5p, hsa-miR-548f-3p, hsa-miR-548f-5p, hsa-miR-548g-5p, hsa-miR-548h-3p,
hsa-miR-548j-3p, hsa-miR-548l, hsa-miR-548n, hsa-miR-548s, hsa-miR-548t-3p, hsa-miR-548t-5p, hsa-miR-548x-3p, hsa-miR-548x-5p, hsa-miR-548z, hsa-miR-550b-2-5p, hsa-miR-552-5p, hsa-miR-555, hsa-miR-557, hsa-miR-5571-5p, hsa-miR-5572, hsa-miR-558, hsa-miR-5580-3p, hsa-miR-5582-3p, hsa-miR-5583-5p, hsa-miR-5584-3p, hsa-miR-5585-3p, hsa-miR-5588-5p, hsa-miR-5590-5p, hsa-miR-561-3p, hsa-miR-561-5p,
hsa-miR-567, hsa-miR-568, hsa-miR-5681a, hsa-miR-5682, hsa-miR-5683, hsa-miR-5684, hsa-miR-5692a, hsa-miR-5696, hsa-miR-5698, hsa-miR-570-3p, hsa-miR-570-5p, hsa-miR-5702, hsa-miR-5703, hsa-miR-573, hsa-miR-576-3p, hsa-miR-576-5p, hsa-miR-578, hsa-miR-579-3p, hsa-miR-580-3p, hsa-miR-581, hsa-miR-583, hsa-miR-585-5p, hsa-miR-587, hsa-miR-588, hsa-miR-590-3p,
hsa-miR-595, hsa-miR-596, hsa-miR-599, hsa-miR-602, hsa-miR-605-3p, hsa-miR-605-5p, hsa-miR-6068, hsa-miR-607, hsa-miR-6071, hsa-miR-6077, hsa-miR-6082, hsa-miR-6085, hsa-miR-6088, hsa-miR-609, hsa-miR-612, hsa-miR-6134, hsa-miR-615-3p, hsa-miR-616-5p, hsa-miR-618, hsa-miR-619-3p, hsa-miR-619-5p, hsa-miR-623, hsa-miR-624-3p, hsa-miR-626, hsa-miR-628-5p,
hsa-miR-629-3p, hsa-miR-633, hsa-miR-640, hsa-miR-642a-3p, hsa-miR-642a-5p, hsa-miR-642b-3p, hsa-miR-643, hsa-miR-644a, hsa-miR-646, hsa-miR-648, hsa-miR-6499-3p, hsa-miR-650, hsa-miR-6501-5p, hsa-miR-6506-5p, hsa-miR-6507-3p, hsa-miR-6510-3p, hsa-miR-6511a-5p, hsa-miR-6512-3p, hsa-miR-6512-5p, hsa-miR-6513-3p, hsa-miR-6516-5p, hsa-miR-656-3p, hsa-miR-659-5p, hsa-miR-664a-3p, hsa-miR-664b-3p,
hsa-miR-664b-5p, hsa-miR-665, hsa-miR-668-3p, hsa-miR-670-3p, hsa-miR-671-5p, hsa-miR-6715a-3p, hsa-miR-6720-5p, hsa-miR-6727-3p, hsa-miR-6728-3p, hsa-miR-6730-5p, hsa-miR-6738-3p, hsa-miR-6740-5p, hsa-miR-6743-5p, hsa-miR-6747-3p, hsa-miR-6748-3p, hsa-miR-6749-3p, hsa-miR-6751-5p, hsa-miR-6756-3p, hsa-miR-6757-3p, hsa-miR-6759-3p, hsa-miR-6760-3p, hsa-miR-6769b-3p, hsa-miR-6770-3p, hsa-miR-6772-5p, hsa-miR-6773-3p,
hsa-miR-6777-5p, hsa-miR-6778-3p, hsa-miR-6779-3p, hsa-miR-6780a-3p, hsa-miR-6780b-5p, hsa-miR-6781-3p, hsa-miR-6783-5p, hsa-miR-6787-3p, hsa-miR-6789-5p, hsa-miR-6790-3p, hsa-miR-6792-3p, hsa-miR-6793-3p, hsa-miR-6795-3p, hsa-miR-6801-3p, hsa-miR-6803-5p, hsa-miR-6806-3p, hsa-miR-6807-3p, hsa-miR-6807-5p, hsa-miR-6808-5p, hsa-miR-6809-5p, hsa-miR-6810-3p, hsa-miR-6813-5p, hsa-miR-6814-3p, hsa-miR-6814-5p, hsa-miR-6816-3p,
hsa-miR-6817-3p, hsa-miR-6817-5p, hsa-miR-6818-5p, hsa-miR-6819-3p, hsa-miR-6820-3p, hsa-miR-6821-3p, hsa-miR-6823-5p, hsa-miR-6824-5p, hsa-miR-6825-3p, hsa-miR-6826-3p, hsa-miR-6830-5p, hsa-miR-6831-3p, hsa-miR-6832-3p, hsa-miR-6833-3p, hsa-miR-6836-3p, hsa-miR-6840-3p, hsa-miR-6844, hsa-miR-6849-3p, hsa-miR-6851-5p, hsa-miR-6853-5p, hsa-miR-6858-3p, hsa-miR-6860, hsa-miR-6861-3p, hsa-miR-6861-5p, hsa-miR-6864-3p,
hsa-miR-6867-3p, hsa-miR-6867-5p, hsa-miR-6870-3p, hsa-miR-6870-5p, hsa-miR-6872-3p, hsa-miR-6872-5p, hsa-miR-6873-3p, hsa-miR-6873-5p, hsa-miR-6874-3p, hsa-miR-6875-3p, hsa-miR-6876-3p, hsa-miR-6876-5p, hsa-miR-6877-3p, hsa-miR-6878-5p, hsa-miR-6882-5p, hsa-miR-6884-3p, hsa-miR-6884-5p, hsa-miR-6885-3p, hsa-miR-6886-3p, hsa-miR-6887-3p, hsa-miR-6888-5p, hsa-miR-6889-5p, hsa-miR-6890-3p, hsa-miR-6891-5p, hsa-miR-6892-3p,
hsa-miR-6893-5p, hsa-miR-6894-5p, hsa-miR-7-1-3p, hsa-miR-7-2-3p, hsa-miR-7-5p, hsa-miR-708-5p, hsa-miR-7107-5p, hsa-miR-7109-3p, hsa-miR-7109-5p, hsa-miR-7110-3p, hsa-miR-7111-3p, hsa-miR-7111-5p, hsa-miR-7113-3p, hsa-miR-7114-3p, hsa-miR-7154-3p, hsa-miR-7156-5p, hsa-miR-7159-3p, hsa-miR-7159-5p, hsa-miR-7160-5p, hsa-miR-7162-3p, hsa-miR-7162-5p, hsa-miR-744-3p, hsa-miR-744-5p, hsa-miR-759, hsa-miR-764,
hsa-miR-765, hsa-miR-766-3p, hsa-miR-766-5p, hsa-miR-7843-3p, hsa-miR-7844-5p, hsa-miR-7845-5p, hsa-miR-7854-3p, hsa-miR-7977, hsa-miR-802, hsa-miR-8055, hsa-miR-8062, hsa-miR-8063, hsa-miR-8064, hsa-miR-8065, hsa-miR-8066, hsa-miR-8077, hsa-miR-8080, hsa-miR-8082, hsa-miR-8485, hsa-miR-873-3p, hsa-miR-873-5p, hsa-miR-876-3p, hsa-miR-877-3p, hsa-miR-891a-3p, hsa-miR-9-5p,
hsa-miR-92a-3p, hsa-miR-92b-3p, hsa-miR-93-3p, hsa-miR-93-5p, hsa-miR-937-5p, hsa-miR-940, hsa-miR-942-5p, hsa-miR-95-5p, hsa-miR-9500, hsa-miR-98-3p, hsa-miR-98-5p, hsa-miR-99a-5p
